syndromic X-linked mental retardation 35
Rattus norvegicus, Rat Genome Database disease ontology annotations

A syndromic X-linked intellectual disability that has material basis in mutation in the RPL10 gene on chromosome Xq28.

Identifier: DOID:0080241
Synonyms: INTELLECTUAL DEVELOPMENTAL DISORDER, X-LINKED, SYNDROMIC 35; INTELLECTUAL DISABILITY, X-LINKED, SYNDROMIC, 35; MRXS35; syndromic X-linked intellectual developmental disorder 35; syndromic X-linked intellectual disability 35
Parent terms: is a syndromic X-linked intellectual disability; is a X-linked recessive disease
Evidence codes: ISO sequence orthology

Genes annotated directly (1):
- Rpl10 (ribosomal protein L10): ISO from ClinVar PMID:18258260 | susceptibility, ISO from OMIM
